Organism: Mus musculus
Source: MSigDB 2026.2.Mm, Mammalian Phenotype Ontology

Members (13):
- Id4 (inhibitor of DNA binding 4)
- Tgif1 (TGFB-induced factor homeobox 1)
- Bola2 (bolA family member 2)
- Sec23a (SEC23 homolog A, COPII coat complex component)
- Chd7 (chromodomain helicase DNA binding protein 7)
- Kptn (kaptin)
- Kctd13 (potassium channel tetramerisation domain containing 13)
- Vcl (vinculin)
- Trim67 (tripartite motif-containing 67)
- Sspo (SCO-spondin)
- Eml1 (echinoderm microtubule associated protein like 1)
- Tdo2 (tryptophan 2,3-dioxygenase)
- Maz (MYC-associated zinc finger protein (purine-binding transcription factor))

Gene list: MP_SMALL_BRAIN_VENTRICLES
decreased size of one or more of the four communicating cavities within the brain that are continuous with the central canal of the spinal cord
Exact source: MP:0013227
